Organism: Homo sapiens
Source: Harmonizome dataset GeneRIF Biological Term Annotations
Set type: biological term
Association: gene-biological term associations from literature-supported statements describing functions of genes
Measurement: association by literature curation

Genes (16):
- FAP (fibroblast activation protein alpha)
- TIMP2 (TIMP metallopeptidase inhibitor 2)
- PON1 (paraoxonase 1)
- TERT (telomerase reverse transcriptase)
- UGT2B7 (UDP glucuronosyltransferase family 2 member B7)
- UGT1A9 (UDP glucuronosyltransferase family 1 member A9)
- NAT2 (N-acetyltransferase 2)
- ABCC2 (ATP binding cassette subfamily C member 2)
- CASP3 (caspase 3)
- CYP2D6 (cytochrome P450 family 2 subfamily D member 6 (gene/pseudogene))
- SLC15A1 (solute carrier family 15 member 1)
- RARG (retinoic acid receptor gamma)
- SLC10A2 (solute carrier family 10 member 2)
- AIMP2 (aminoacyl tRNA synthetase complex interacting multifunctional protein 2)
- CASP8 (caspase 8)
- NAMPT (nicotinamide phosphoribosyltransferase)

Gene list: prodrug
